# Genomic Instability

Organism: Rattus norvegicus
Source: Rat Genome Database disease ontology annotations
Evidence codes: ISO sequence orthology

An increased tendency of the GENOME to acquire MUTATIONS when various processes involved in maintaining and replicating the genome are dysfunctional.

Genes annotated directly (5):
- Ccnd1 (cyclin D1): ISO from CTD PMID:8548770
- Sprtn (SprT-like N-terminal domain): ISO from CTD PMID:25261934
- Sirt1 (sirtuin 1): ISO from CTD PMID:23217256
- Sult1a1 (sulfotransferase family 1A member 1): ISO from CTD PMID:28326452
- Fbxw7 (F-box and WD repeat domain containing 7): ISO from CTD PMID:17588203

Further genes annotated to more specific terms (27):
Acvr2a, Ppp2r5e, Setd2, Xpo5, Bax, Msh6, Aurka, Xrcc1, Hdac2, Rnf43, Braf, Mir21, Kif11, Smc2, Mir155, Ppp2r2a, Ckap5, Ercc1, Mthfr, Msh3, Ppp2r5c, Msh6<m1Hubr>, Tgfbr2, Lxn, Rps3,
Arid1a, Tarbp2

Identifier: DOID:9002981
Synonyms: Genome Instabilities; Genome Instability; Genome Stabilities; Genome Stability; Genomic Instabilities; Genomic Stabilities
Parent terms: is a Pathologic Processes
Child terms with annotated genes: Ruijs-Aalfs syndrome (1); Microsatellite Instability (19); Chromosomal Instability (8)
